Organism: Mus musculus
Source: Rat Genome Database disease ontology annotations
Further genes annotated only to more specific terms: 2674
Evidence codes: EXP inferred from experiment; IAGP association of genotype and phenotype; IDA direct assay; IMP mutant phenotype; ISO sequence orthology

Genes annotated directly (93):
- Itgb3 (integrin beta 3): ISO from ClinVar PMID:25741868
- Hdac3 (histone deacetylase 3): ISO from CTD PMID:18625706
- Foxf1 (forkhead box F1): ISO from ClinVar PMID:25741868
- Ptgir (prostaglandin I receptor (IP)): ISO from CTD PMID:16154102
- Sfrp1 (secreted frizzled-related protein 1): ISO from CTD PMID:30377735
- Sco1 (SCO1 cytochrome c oxidase assembly protein): ISO from CTD PMID:23345593
- Sod3 (superoxide dismutase 3, extracellular): ISO PMID:16014615; ISO PMID:16840738
- Apex1 (apurinic/apyrimidinic endonuclease 1): ISO from CTD PMID:22262564
- Jak2 (Janus kinase 2): treatment, ISO PMID:23404057
- Atp5pf (ATP synthase peripheral stalk subunit F6): ISO from CTD PMID:16844662
- Tgfb1 (transforming growth factor, beta 1): ISO PMID:15938827
- Unc45b (unc-45 myosin chaperone B): ISO from CTD PMID:17189627
- Ppp2ca (protein phosphatase 2 (formerly 2A), catalytic subunit, alpha isoform): ISO from CTD PMID:15247211
- Psma2 (proteasome subunit alpha 2): ISO from CTD PMID:16844662
- Abcc2 (ATP-binding cassette, sub-family C member 2): ISO from CTD PMID:16330681
- Hspb6 (heat shock protein family B (small) member 6): ISO from CTD PMID:18948619
- B2m (beta-2 microglobulin): ISO from CTD PMID:16844662
- Alb (albumin): ISO from CTD PMID:24309158 | disease progression, ISO PMID:15850960
- Csf3 (colony stimulating factor 3 (granulocyte)): ISO from CTD PMID:19429242
- Mt2 (metallothionein 2): ISO from CTD PMID:16144979
- Casp3 (caspase 3): ISO PMID:28825094
- Aldh2 (aldehyde dehydrogenase 2, mitochondrial): ISO PMID:20957334
- Spp1 (secreted phosphoprotein 1): ISO from CTD PMID:23558518
- Stat3 (signal transducer and activator of transcription 3): treatment, ISO PMID:23404057
- Tnnt2 (troponin T2, cardiac): ISO from CTD PMID:17848144
- Thbs1 (thrombospondin 1): ISO PMID:16630453
- Ep300 (E1A binding protein p300): ISO from ClinVar; ISO PMID:18697823
- Cyp1a1 (cytochrome P450, family 1, subfamily a, polypeptide 1): ISO PMID:23391631
- Ryr2 (ryanodine receptor 2, cardiac): IAGP from MouseDO; ISO from ClinVar PMID:17576681
- Agt (angiotensinogen): ISO from CTD PMID:19373235
- Myh7 (myosin, heavy polypeptide 7, cardiac muscle, beta): ISO PMID:26597775
- Nppc (natriuretic peptide type C): ISO PMID:10828832
- Mapk14 (mitogen-activated protein kinase 14): IMP PMID:19617408
- Fbn1 (fibrillin 1): IAGP from MouseDO
- Sox4 (SRY (sex determining region Y)-box 4): IDA PMID:9815146
- Timp1 (tissue inhibitor of metalloproteinase 1): ISO PMID:19134282; ISO from CTD PMID:23558518
- Mir21a (microRNA 21a): ISO from CTD PMID:29355689
- Ppargc1a (peroxisome proliferative activated receptor, gamma, coactivator 1 alpha): ISO PMID:23533487
- Slc4a3 (solute carrier family 4 (anion exchanger), member 3): ISO from CTD PMID:16844662
- Rarg (retinoic acid receptor, gamma): ISO from CTD PMID:26237429
- Abcc1 (ATP-binding cassette, sub-family C member 1): ISO from CTD PMID:16330681
- Edn1 (endothelin 1): ISO PMID:16810072
- Mtr (5-methyltetrahydrofolate-homocysteine methyltransferase): ISO PMID:15202865
- Il18 (interleukin 18): ISO PMID:20644901
- Tcf4 (transcription factor 4): ISO from CTD PMID:16844662
- Myh6 (myosin, heavy polypeptide 6, cardiac muscle, alpha): ISO from ClinVar PMID:20215591
- Casp8 (caspase 8): ISO PMID:28825094
- Mir34a (microRNA 34a): ISO from CTD PMID:25448438
- Glul (glutamate-ammonia ligase): disease progression, ISO PMID:26395743
- Nppb (natriuretic peptide type B): ISO PMID:10828832; ISO from CTD PMID:18004637; ISO PMID:22038201; 1 more
- Adra2a (adrenergic receptor, alpha 2a): ISO from CTD PMID:16844662
- Vegfa (vascular endothelial growth factor A): ISO from CTD PMID:16844662
- Gcg (glucagon): ISO from CTD PMID:3277781
- Slc6a4 (solute carrier family 6 (neurotransmitter transporter, serotonin), member 4): IMP PMID:16380550; ISO PMID:10381332
- Th (tyrosine hydroxylase): ISO from CTD PMID:9822156
- Casp9 (caspase 9): ISO PMID:15805231; ISO PMID:28825094
- S1pr2 (sphingosine-1-phosphate receptor 2): ISO from CTD PMID:16844662
- Ltbp4 (latent transforming growth factor beta binding protein 4): IAGP PMID:12208849
- Pln (phospholamban): treatment, ISO PMID:23458196
- Tnni3 (troponin I, cardiac 3): ISO from CTD PMID:19549929
- Bsn (bassoon): ISO from CTD PMID:16844662
- Retn (resistin): ISO PMID:15670203
- Xdh (xanthine dehydrogenase): ISO from CTD PMID:17217956
- Muc1 (mucin 1, transmembrane): ISO PMID:19856476
- Ncf4 (neutrophil cytosolic factor 4): ISO from CTD PMID:16330681
- Crp (C-reactive protein, pentraxin-related): ISO PMID:11857055; ISO from CTD PMID:17388968
- Rac2 (Rac family small GTPase 2): ISO from CTD PMID:16330681
- Uts2 (urotensin 2): susceptibility, ISO PMID:16508659
- Lipe (lipase E, hormone sensitive type): ISO PMID:18413675
- Hdac1 (histone deacetylase 1): ISO from CTD PMID:18625706
- Casp12 (caspase 12): ISO PMID:28825094
- Epo (erythropoietin): ISO from CTD PMID:16707910
- Ptpn11 (protein tyrosine phosphatase, non-receptor type 11): ISO from ClinVar PMID:11992261
- A2m (alpha-2-macroglobulin): ISO PMID:20005173
- Gsk3b (glycogen synthase kinase 3 beta): treatment, ISO PMID:28440874
- Atp2a2 (ATPase, Ca++ transporting, cardiac muscle, slow twitch 2): ISO from CTD PMID:19328205; ISO PMID:23458196
- Hadhb (hydroxyacyl-CoA dehydrogenase trifunctional multienzyme complex subunit beta): ISO from CTD PMID:17116638
- Prkaca (protein kinase, cAMP dependent, catalytic, alpha): ISO from ClinVar PMID:25741868
- Idua (iduronidase, alpha-L): treatment, IMP PMID:33145772
- Mtrr (5-methyltetrahydrofolate-homocysteine methyltransferase reductase): ISO PMID:15612980
- Cyba (cytochrome b-245, alpha polypeptide): ISO from CTD PMID:16330681
- Cp (ceruloplasmin): ISO PMID:19188839
- Abcb1a (ATP-binding cassette, sub-family B member 1A): EXP from CTD PMID:16844662
- Cyp11b2 (cytochrome P450, family 11, subfamily b, polypeptide 2): ISO PMID:15364804
- Sirt1 (sirtuin 1): ISO from CTD PMID:23217256
- Pon1 (paraoxonase 1): ISO from CTD PMID:28396702
- Pnpla2 (patatin-like phospholipase domain containing 2): ISO from CTD PMID:21585347
- Bax (BCL2-associated X protein): ISO PMID:19820199
- Ogg1 (8-oxoguanine DNA-glycosylase 1): ISO from CTD PMID:21873502
- Atp5me (ATP synthase membrane subunit e): ISO from CTD PMID:16844662
- Meis1 (Meis homeobox 1): ISO PMID:26597775
- Nppa (natriuretic peptide type A): ISO PMID:12916000; ISO PMID:26597775
- Kcna5 (potassium voltage-gated channel, shaker-related subfamily, member 5): ISO from ClinVar PMID:22402074

Disease: heart disease
A cardiovascular system disease that involves the heart.
Identifier: DOID:114
Synonyms: cardiac disease; cardiac diseases; heart diseases
Parent terms: is a thoracic disease; is a cardiovascular system disease
Child terms with annotated genes: hereditary systemic amyloidosis 1 (2); cardiomyopathy (1099); endocardium disease (49); pericardium disease (11); chronic atrial and intestinal dysrhythmia (1); FICUS syndrome (1); GM1 gangliosidosis type 1 (3); immunoglobulin light chain amyloidosis (4); agenesis of corpus callosum, cardiac, ocular, and genital syndrome (1); lethal congenital glycogen storage disease of heart (1); heart conduction disease (301); endocarditis (1); hypertensive heart disease (2); cystic echinococcosis (6); congenital heart disease (1027); heart valve disease (547); congestive heart failure (553); Cardiac Arrhythmias (666); High Cardiac Output (1); NEURODEVELOPMENTAL-CRANIOFACIAL SYNDROME WITH VARIABLE RENAL AND CARDIAC ABNORMALITIES (2); Cardiac Fibrosis (63); Cardiomegaly (726); Ventricular Outflow Obstruction (404); Heart Rupture (2); Cardiac Output, Low (3); Heart Neoplasms (4); Myocardial Ischemia (964); Acute Heart Injury (4); myocardial stunning (4); heart aneurysm (6); toxocariasis (3)
